cellular response to gravity
Arabidopsis thaliana, Gene Ontology annotations

Any process that results in a change in state or activity of a cell (in terms of movement, secretion, enzyme production, gene expression, etc.) as a result of a gravitational stimulus.

Identifier: GO:0071258
Synonyms: cellular response to gravitational stimulus
Parent terms: is a response to gravity; is a cellular response to abiotic stimulus
Aspect: biological process
Evidence codes: IMP mutant phenotype

Genes annotated directly (3):
- TUA3 (tubulin alpha-3): acts upstream of or within, IMP PMID:20018592
- TUA4 (tubulin alpha-4 chain): acts upstream of or within, IMP PMID:20018592
- TUA6 (Tubulin/FtsZ family protein): acts upstream of or within, IMP PMID:20018592
